# positive regulation of axon regeneration (GO:0048680)

Organism: Rattus norvegicus
Source: miEAA, GO Annotations mature

microRNAs (2):
- rno-miR-221-3p
- rno-miR-222-3p
